TG(18:1(11Z)/18:2(9Z,12Z)/20:4(5Z,8Z,11Z,14Z))
Homo sapiens, Harmonizome dataset HMDB Metabolites of Enzymes

Link: http://www.hmdb.ca/metabolites/HMDB49397
Set type: metabolite
Association: protein-metabolite associations by manual literature curation
Measurement: association by literature curation

Genes (34):
P4HB, APOB, MTTP, PNLIP, PNPLA4, PLB1, LIPF, MOGAT1, SLC27A1, MOGAT3, PNLIPRP1, APOA1, CPT1B, LIPE, CEL, CETP, MOGAT2, DGAT1, CES1, APOC3, APOE, MGLL, PNPLA3, APOA4, LIPC,
LPL, CD36, LIPG, CPT2, DGAT2, PNLIPRP2, CPT1A, LIPA, APOA5
